Organism: Homo sapiens
Source: Rat Genome Database disease ontology annotations
Evidence codes: EXP inferred from experiment; IAGP association of genotype and phenotype

Genes annotated directly (1):
- BEAN1 (brain expressed associated with NEDD4 1): EXP from CTD; IAGP from ClinVar; IAGP from OMIM

Disease: spinocerebellar ataxia 31
An autosomal dominant cerebellar ataxia that is characterized by late-onset ataxia, dysarthria and horizontal nystagmus, has material basis in repeat expansion mutation in the BEAN1 gene.
Identifier: DOID:0050980
Synonyms: SCA31; spinocerebellar ataxia, 16q22-linked; spinocerebellar ataxia type 31
Parent terms: is a autosomal dominant cerebellar ataxia
